Organism: Homo sapiens
Source: ChEA3 tissue library, upper GI
Content: genes co-expressed with the factor in samples of this tissue

Co-expressed genes (300):
GBP4 HCAR1 SPATA6L ZNF843 CCDC169 IFI44L SCD5 ZNF490 GPR137C HTN1 MCF2L2 TTC7B SLC35E3 CLN3 NAV3 CNTNAP2 C5AR2 HLA-DQA1 IDO2 XRCC2 IZUMO2 ZC3H11D KIR3DX1 ZNF471 MMS22L
CCDC122 TRAPPC3L TMEM68 ZC3H12D CELF4 FBXO15 ORC4 ZNF774 TMEM212 RILPL1 ZKSCAN3 ARHGAP28 SLC4A8 ZNF701 METTL21A TMPRSS12 RP11-286N22.8 WDPCP SDR16C6P XAF1 KLRD1 MAB21L3 PCDHA4 PPP5D1P PARP15
GNRHR2 CATSPERG FSIP2 REL CFAP74 IGHVII-30-43 TPRXL CYP46A1 F2RL3 CDKL5 CA5A KYNU GSTZ1 ZBTB8B RP11-749H20.3 KLHL7 CCDC144A GOLGA8IP ASTN2 ATP9B AC073333.1 SGK3 TLL2 CLN5 ITK
SAG RPS6KA5 FCRL5 SHISA9 NXPE3 MIPOL1 HSD17B2 KCNV1 XKR9 C2CD3 FAM177A1 MGAT4C ARHGAP22 ASB3 PTGIR IL40 HAVCR2 RP11-568K15.1 CRYBB2P1 OPHN1 SLC7A14 FRK ADGRD2 CLEC4M WDR12
FAM153B CYSLTR1 SLC25A45 AP4S1 TCAF2 TMEM45A LCLAT1 CPT1C GRAMD4P3 PCDHGA6 NALCN RP11-15G8.1 USP49 USP29 TPH2 ZNF480 GNAI1 SCLY RAD51D GSG1 DNAH2 CABP4 MORN3 ATXN3 SPTLC3
NEDD4 AP1M1 USHBP1 PHACTR3 CFAP69 NFX1 KCNA7 NOPCHAP1 TFPI ORAI2 ZNF483 SLC25A30 HRK HERC2P8 TRIM73 ADAM32 ZNF554 TNR SPATA31A7 P2RX5-TAX1BP3 HAMP AC004824.1 AC004824.2 TBC1D8B FAM228B
AL645728.1 EFCAB5 DDHD1 ZNF225 CELF5 RP11-313J2.1 LPAL2 POM121L7P CRX SSTR2 NIT1 IKZF3 RILPL2 NUGGC WDR17 ZNF347 LINC02898 INTU PCDHB13 SRD5A1 C2orf92 CCDC152 ZNF385C ESR2 TMC2
HERC2P5 ZNF382 LPIN1 LILRB4 CLEC17A U2AF1L4 CFAP54 SPINK9 POTEC GTF2H2C_2 EFR3B RAD51C NTRK3 ZNF385D RP11-169L17.3 BEST1 RP11-307A17.2 FAM9B FGF18 ADAMTSL3 DOCK8-AS1 KLHL24 AC009237.8 RPL23AP96 OR7D2
RHD NCMAP RP11-153I24.5 FAM221A FBXL18 PPIL3 RP5-1000K24.2 LUC7L3 ACRV1 MED17 CNGB1 GALNTL5 CCL5 LYRM7 PDE11A CHST12 MMACHC OLA1P3 HCN1 SLFN12L AC006026.1 BLOC1S5 WHAMM ACOT11 PLXDC1
RPS4XP5 PCDHA10 ACSM2B EIF4E RPL27 OPRD1 GLIPR1L2 ZNF585A CCL2 CYB5R5 RFTN1P1 RRN3P1 ELOB FBXO48 ASRGL1 FGF13 H3-3A AC009060.1 STK33P1 POU5F2 ZDHHC24 TMEM239 CICP27 CNOT4P1 SEC14L6
MTRNR2L12 FAM151B LRRC57 C15orf40 AGMAT UNC13C MOGAT3 MOSPD2 SP100 KSR2 SRP14 RNFT2 ZC3H8 ALG9 PUS7L SLC30A4 ZNF766 REXO1L1P SLC1A6 PAAF1 PHPT1 FAM111B CACNA1A ADGRE2 NCAM1
MDK GYG2P1 HMGB1P39 NLRP1 C12orf43 MPHOSPH9 KCTD6 XXBAC-BCX105D18.9 CYP27C1 CT45A8 MPV17L SCIMP TRUB2 L2HGDH USP32P1 ZNF506 RAB21 GUCA1C EFCAB8 COXFA4 SPP2 MTPAP KCNJ15 AMER3 DUT

Transcription factor: GFI1B (growth factor independent 1B transcriptional repressor)
